PMC4392212-gutjnl-2013-306620-s12.pdf-3-BACH2 BACH2
Homo sapiens, Enrichr library Rummagene transcription factors

Study: PMC4392212
Set type: gene sets mined from supplementary tables of open-access papers
Resource: https://rummagene.com/

Genes (65):
- PCDHB2 (protocadherin beta 2)
- PAK1 (p21 (RAC1) activated kinase 1)
- KIR2DS5 (killer cell immunoglobulin like receptor, two Ig domains and short cytoplasmic tail 5)
- PDGFRA (platelet derived growth factor receptor alpha)
- KIR2DL5B (killer cell immunoglobulin like receptor, two Ig domains and long cytoplasmic tail 5B)
- CASP8 (caspase 8)
- PSG8 (pregnancy specific beta-1-glycoprotein 8)
- NCOA6 (nuclear receptor coactivator 6)
- KIR2DS3 (killer cell immunoglobulin like receptor, two Ig domains and short cytoplasmic tail 3)
- MYH2 (myosin heavy chain 2)
- PSG7 (pregnancy specific beta-1-glycoprotein 7)
- PHKA2 (phosphorylase kinase regulatory subunit alpha 2)
- PLAU (plasminogen activator, urokinase)
- NCOA4 (nuclear receptor coactivator 4)
- PCDHB6 (protocadherin beta 6)
- PCDHA9 (protocadherin alpha 9)
- PCDHB15 (protocadherin beta 15)
- KIR3DL1 (killer cell immunoglobulin like receptor, three Ig domains and long cytoplasmic tail 1)
- RPS6KB2 (ribosomal protein S6 kinase B2)
- KIR3DL3 (killer cell immunoglobulin like receptor, three Ig domains and long cytoplasmic tail 3)
- FGF13 (fibroblast growth factor 13)
- KIR3DS1 (killer cell immunoglobulin like receptor, three Ig domains and short cytoplasmic tail 1)
- PIK3R3 (phosphoinositide-3-kinase regulatory subunit 3)
- SHC3 (SHC adaptor protein 3)
- PSG1 (pregnancy specific beta-1-glycoprotein 1)
- CEACAM5 (CEA cell adhesion molecule 5)
- OR2M5 (olfactory receptor family 2 subfamily M member 5)
- PCDHA6 (protocadherin alpha 6)
- DCT (dopachrome tautomerase)
- PAXIP1 (PAX interacting protein 1)
- OR2M2 (olfactory receptor family 2 subfamily M member 2)
- GLB1L2 (galactosidase beta 1 like 2)
- RSPO2 (R-spondin 2)
- OR2M7 (olfactory receptor family 2 subfamily M member 7)
- KIR2DL4 (killer cell immunoglobulin like receptor, two Ig domains and long cytoplasmic tail 4)
- NTN4 (netrin 4)
- CEACAM1 (CEA cell adhesion molecule 1)
- KIR3DP1 (killer cell immunoglobulin like receptor, three Ig domains pseudogene 1)
- KIR2DL5A (killer cell immunoglobulin like receptor, two Ig domains and long cytoplasmic tail 5A)
- CREBBP (CREB binding lysine acetyltransferase)
- OR2M3 (olfactory receptor family 2 subfamily M member 3)
- CEACAM6 (CEA cell adhesion molecule 6)
- PCDHA8 (protocadherin alpha 8)
- KIR2DP1 (killer cell immunoglobulin like receptor, two Ig domains pseudogene 1)
- CDC27 (cell division cycle 27)
- PSG9 (pregnancy specific beta-1-glycoprotein 9)
- KIR3DL2 (killer cell immunoglobulin like receptor, three Ig domains and long cytoplasmic tail 2)
- PSG6 (pregnancy specific beta-1-glycoprotein 6)
- PCDHA10 (protocadherin alpha 10)
- KIR2DL1 (killer cell immunoglobulin like receptor, two Ig domains and long cytoplasmic tail 1)
- CEACAM7 (CEA cell adhesion molecule 7)
- KIR2DS4 (killer cell immunoglobulin like receptor, two Ig domains and short cytoplasmic tail 4 (gene/pseudogene))
- KIR2DS1 (killer cell immunoglobulin like receptor, two Ig domains and short cytoplasmic tail 1)
- PRPF8 (pre-mRNA processing factor 8)
- PCDHB14 (protocadherin beta 14)
- SH3KBP1 (SH3 domain containing kinase binding protein 1)
- KIR2DS2 (killer cell immunoglobulin like receptor, two Ig domains and short cytoplasmic tail 2)
- PSG3 (pregnancy specific beta-1-glycoprotein 3)
- CD44 (CD44 molecule (IN blood group))
- PSG4 (pregnancy specific beta-1-glycoprotein 4)
- KIR2DL2 (killer cell immunoglobulin like receptor, two Ig domains and long cytoplasmic tail 2)
- CPXM1 (carboxypeptidase X, M14 family member 1)
- PCDHB5 (protocadherin beta 5)
- CBL (Cbl proto-oncogene)
- KIR2DL3 (killer cell immunoglobulin like receptor, two Ig domains and long cytoplasmic tail 3)
